macrophage migration inhibitory factor receptor complex
Danio rerio, Gene Ontology annotations

A protein complex that binds macrophage migration inhibitory factor. Comprises CD74 and CD44 cell surface proteins.

Identifier: GO:0035692
Parent terms: is a signaling receptor complex
Aspect: cellular component
Evidence codes: IBA biological aspect of ancestor

Genes annotated directly (2):
- cd44a (CD44 molecule (IN blood group) a): part of, IBA
- cd44b (CD44 molecule (IN blood group) b): part of, IBA
